NBPF8
Homo sapiens, Harmonizome dataset Pathway Commons Protein-Protein Interactions

neuroblastoma breakpoint family, member 8. This gene is a member of the neuroblastoma breakpoint family (NBPF) which consists of dozens of recently duplicated genes primarily located in segmental duplications on human chromosome 1. This gene family has experienced its greatest expansion within the human lineage and has expanded, to a lesser extent, among primates in general. Members of this gene family are characterized by tandemly repeated copies of DUF1220 protein domains. Gene copy number variations in the human chromosomal region 1q21.1, where most DUF1220 domains are located, have been implicated in a number of developmental and neurogenetic diseases such as microcephaly, macrocephaly, autism, schizophrenia, mental retardation, congenital heart disease, neuroblastoma, and congenital kidney and urinary tract anomalies. Altered expression of some gene family members is associated with several types of cancer. This gene family contains numerous pseudogenes. [provided by RefSeq, Apr 2013] (NCBI Entrez Gene Database, 728841)

Link: http://www.ncbi.nlm.nih.gov/gene/728841
Set type: interacting protein
Association: protein-protein associations from low-throughput or high-throughput protein-protein interaction data
Measurement: association by data aggregation

Genes (271):
STAU1, LAD1, HNRNPH3, PIK3CB, PCID2, KRI1, WDR6, HNRNPA2B1, HP1BP3, HNRNPH1, DLGAP4, MED12, PCBP2, PIK3CA, PRKRA, RPLP0, TCOF1, RPL7A, MYBBP1A, TAF15, AP2A1, GOLGA4, GNL3, RBM25, TUBB,
RPL3L, EEF1A1P5, RPS7, RPL13AP3, SSR1, ELAVL1, MRPS21, RPS13, SMN2, MRPS15, MED4, FLNC, HNRNPL, LGALS3BP, PIK3R2, RPS16, RPL17, HNRNPA1, DHX30, HRNR, YBX3, MIDEAS, ADAR, PROSER2, HSPA8,
ACAD11, ATXN2L, MYO3B, RPF2, YWHAG, RBM14, PELP1, TUBB4B, SMARCA5, UPF1, GNL2, THOC6, PBRM1, HNRNPD, HNRNPR, GTPBP4, PRPF31, ILF3, NEFH, TOGARAM1, GNB3, DDX50, RPL29, MED16, RPS6,
YWHAB, HNRNPA3, NRIP1, GFAP, HNRNPK, HNRNPC, RBM47, HNRNPAB, ILF2, CNN1, LONP1, SMARCC2, CTTN, PRDX3, MTA2, GTF3C1, YWHAE, MATR3, MRPL44, LAS1L, LYAR, FMR1, HNRNPDL, MED13, ESR1,
SLC25A4, CHM, RPS10, MED14, LARP1, NOP56, GTF3C4, DDX3X, PREPL, RRP12, GOLGA3, RPS24, CLCF1, FAM120A, SIN3A, SND1, ATG2A, CPT1A, FLNB, H4C6, ESR2, MED24, ACTN3, ACTR3, H1-2,
NISCH, HNRNPUL1, GSN, GSPT1, CGN, NAT10, PABPC4, HSPA6, DDX39A, EPB41L5, PIK3R4, CDC5L, MRPL45, PIK3R1, IGF2BP3, MED27, SLC25A6, ANAPC5, RPS18, MED1, IGF2BP1, DHX15, NCOA3, RPL23A, RRBP1,
HCFC1, MRPS5, EEF1A2, RPS4Y1, PRKDC, PABPC5, PABPC1L, DNTTIP1, HNRNPU, SIPA1L2, PTCD3, TUBA1A, SYNCRIP, KATNAL2, HEATR4, MYO1C, RBM43, MRPS22, PRRC2C, WDR62, SERBP1, HR, CTNNB1, NUP205, PABPC3,
IGF2BP2, RPL36AL, CPSF6, CWC27, MOV10, HTATSF1, MYLK2, FTSJ3, MRPS27, FLG, YWHAQ, COPB2, ACTN1, ACTB, SF3B3, PABPN1, ERH, RPS3, BICD1, SF3A1, RPS9, MYL6, LRRC1, RACK1, DHX9,
SPRR1B, RPL23, YWHAZ, SYNGAP1, PRPH, EEF1A1, PIK3R3, RPS2, RPL7, PTBP1, CDC16, LRRC59, PKP3, SCN1A, YBX1, RPL32, AKAP9, RPL36, RBM10, CCDC106, GTF3C5, GIGYF1, RPS27L, PSMD1, HNRNPF,
WDR18, BRD8, TEX10, RPLP1, MED23, HNRNPA0, PRDX4, RBMX, KHDRBS1, RMDN3, PABPC1, MRPS2, RBMXL2, HCFC2, RPL18A, CCAR1, RPS11, VIM, MRPS9, SRSF2, RPS5, FIP1L1, RPS25, ASB2, CWC15,
SLC7A6, RPS4X, ARPC2, PES1, SMTN, EDC4, NCBP1, RPS26, SMC1A, RTCB, SLC25A5, MED17, DDX41, IRS4, CLASP2, ANKFY1, COPG2, MRPS31, SRSF5, RALY, TRIM24
